# CSRNP2 (cysteine and serine rich nuclear protein 2)

Organism: Homo sapiens
Source: ChEA3 tissue library, lung
Content: genes co-expressed with the factor in samples of this tissue

Co-expressed genes (300):
SIRT1 BRD2 WDR47 NXF1 MEX3C IP6K1 RTL5 TIPARP NDEL1 TP53BP2 TOB2 SLC41A1 DYRK3 ZBTB17 NAB2 NCKAP5L MBD1 PPP1R10 TP53INP2 DLL1 ZSWIM6 AKAP8L LDB1 DDX39B DDX3X
ZBTB21 RIPK1 FEM1C TNKS2 MAGED4 INTS6L ZNF10 ZFYVE27 RAF1 ZFYVE1 CAND2 UST ICAM5 ARHGEF7 MAPK8 POFUT2 CERK MAP3K3 TMEM39A TNFRSF10D ZNF513 NAP1L5 NUP58 ENTPD4 CCDC93
ZBTB5 ARC RNF123 TRIM39 PHF13 TRAPPC14 KLHL15 MMS19 GBF1 TYK2 SPRY4 AFF4 LRIG1 NFKBIZ CCNG2 NUP98 KLHL21 ZDHHC17 DESI2 CSRNP1 RBBP6 ATF3 CRAMP1 PI4KA FOSL2
MKRN2 PLAGL2 SLC25A25 ELL2 BRPF3 JUND RAB11FIP5 MICU3 PPP2R5B NFKB2 PLCG1 TRIM62 SEC24C FAM193A POLG ARL5B PELI1 USP35 FOSB TLE4 OXSR1 GBA2 ZXDC FAM168B MIB2
LZTR1 TNKS ICAM4 SYNGAP1 ARHGEF40 ZBTB48 TMEM263 SRF ZC3H7A TESK1 FBXL7 SERPINA2 UPF1 BRAF TJAP1 SLC25A44 CMTR1 TRAPPC10 SEC61A1 KDM5B MAPKAPK2 GORASP1 RANBP10 SLC12A4 SLC19A2
KDM4B TOP1 FBXO10 DNAJB12 HSPA13 ARHGEF17 JUN TSPYL2 EVC ZNF862 CCNJ AC093838.4 AREG ATP13A1 PHF1 MED26 DVL3 ZNF324B TNFSF11 CTD-2554C21.1 DCAF1 HOXB4 SLC66A2 MAGED4B KIRREL1
FAM53C ZFTA POLR2A NECAP1 ELL EFS LUZP1 ZC3H12A APBB3 CRY1 MACO1 BTN2A1 IL4R JOSD1 STX16-NPEPL1 GEM TRIM3 TRPC4AP GNB1 SKI GTPBP1 SLC22A17 LRCH4 RALGDS QRICH1
CHSY1 PAXBP1 TRO ETS2 RLF RP1-13D10.2 SPTY2D1 SERTAD1 TAMALIN MEF2D MTMR3 CUL7 RP11-779O18.2 ELOVL4 CTIF BTAF1 ASXL1 RP11-456P18.2 SH3PXD2A PPP4R3A EDC4 PPP1R15B USP36 DLG4 PRDM2
RASL11A WDR82 TOP3B ZSWIM8 KDM2A HBEGF PRDM4 SLC38A2 UBA1 TAOK2 PLEKHM2 NFKB1 FAM166AP3 UBP1 WDR26 TMEM63B ZBTB40 TMEM259 DYRK1A ZDHHC8 RINT1 MRPL42P2 REXO1 FZR1 PIP4K2B
KIDINS220 SCAP SAFB FHIP1B HS6ST1 SLC36A1 PLEKHG2 WDR91 CSNK1G2 STX2 KIT N4BP3 WDR6 RP11-540D14.8 TRIB1 SLC2A3P4 ATP8B2 NDST2 GABARAPL1 RING1 CITED2 ZNF335 PPRC1 SGSM2 SIK3
YJU2B LONRF1 SYNJ1 PTPN1 NPR2 LNP1 RP11-561N12.5 PPP4R4 DUSP29 NUDT11 RP11-958N24.1 RAB11FIP3 WLS HCG4P3 MAP3K8 FES ITPKC COPA MCM3AP PNRC2 SLC2A3 ADNP2 DUSP16 ZNF79 CDAN1
KDM6B PSD RCBTB1 WDR37 KLHL29 MAPK8IP3 RP11-488L18.4 ZSCAN23 TMEM131 GARIN4 BCL6 CHKB NCDN CUL9 ZBTB22 CHAC1 YTHDC1 ADAMTS7 PPP4R2 CDKN1A OGA APBB1 DCAF8 MTMR6 AMBRA1
